Organism: Homo sapiens
Source: Enrichr library DSigDB
Set type: genes related to a drug: targets, kinase assay hits, perturbation signatures and literature links
Resource: http://tanlab.ucdenver.edu/DSigDB/DSigDBv1.0/

Genes (27):
BDNF-AS, SLC25A20, SGSM3, ISYNA1, SHBG, CYP2C19, CYREN, CYP3A4, PGAP1, CASP3, PLXNA3, TNF, MAPK3, ICAM1, IL4, SPRR2A, HBB, TLR4, IL10, ACKR5, ARSA, CFB, CYP1A2, IL6, INS,
MPO, CYP2C9

Gene list: DEXMEDETOMIDINE BOSS
